transducers
Homo sapiens, Harmonizome dataset Phosphosite Textmining Biological Term Annotations

Set type: biological term
Association: protein-biological term associations by occurrence of biological term in abstracts of publications describing phosphosite on protein
Measurement: association by text-mining

Genes (51):
- AKT1 (AKT serine/threonine kinase 1)
- BAD (BCL2 associated agonist of cell death)
- CHEK1 (checkpoint kinase 1)
- CREB1 (cAMP responsive element binding protein 1)
- CSF2RB (colony stimulating factor 2 receptor subunit beta)
- DDR1 (discoidin domain receptor tyrosine kinase 1)
- EGFR (epidermal growth factor receptor)
- ELK1 (ETS transcription factor ELK1)
- ELK3 (ETS transcription factor ELK3)
- ELK4 (ETS transcription factor ELK4)
- ERBB2 (erb-b2 receptor tyrosine kinase 2)
- ERBB3 (erb-b2 receptor tyrosine kinase 3)
- FGFR1 (fibroblast growth factor receptor 1)
- FLT3 (fms related receptor tyrosine kinase 3)
- GAB2 (GRB2 associated binding protein 2)
- IFNAR2 (interferon alpha and beta receptor subunit 2)
- ITGB3 (integrin subunit beta 3)
- ITGB4 (integrin subunit beta 4)
- LIFR (LIF receptor subunit alpha)
- LRP1 (LDL receptor related protein 1)
- MAP2K1 (mitogen-activated protein kinase kinase 1)
- MAP2K2 (mitogen-activated protein kinase kinase 2)
- MAPK1 (mitogen-activated protein kinase 1)
- MAPK3 (mitogen-activated protein kinase 3)
- MEF2D (myocyte enhancer factor 2D)
- MET (MET proto-oncogene, receptor tyrosine kinase)
- MYC (MYC proto-oncogene, bHLH transcription factor)
- MYL12B (myosin light chain 12B)
- OSMR (oncostatin M receptor)
- PDGFRB (platelet derived growth factor receptor beta)
- PLCG2 (phospholipase C gamma 2)
- PPP1R12A (protein phosphatase 1 regulatory subunit 12A)
- PREX1 (phosphatidylinositol-3,4,5-trisphosphate dependent Rac exchange factor 1)
- PRLR (prolactin receptor)
- RANBP3 (RAN binding protein 3)
- RET (ret proto-oncogene)
- RPS6KA1 (ribosomal protein S6 kinase A1)
- RRM2 (ribonucleotide reductase regulatory subunit M2)
- SHC3 (SHC adaptor protein 3)
- SMAD2 (SMAD family member 2)
- SMAD3 (SMAD family member 3)
- SP1 (Sp1 transcription factor)
- SRC (SRC proto-oncogene, non-receptor tyrosine kinase)
- STAT1 (signal transducer and activator of transcription 1)
- STAT2 (signal transducer and activator of transcription 2)
- STAT3 (signal transducer and activator of transcription 3)
- STAT5A (signal transducer and activator of transcription 5A)
- STAT5B (signal transducer and activator of transcription 5B)
- SYK (spleen associated tyrosine kinase)
- WWC1 (WW and C2 domain containing 1)
- ZAP70 (zeta chain of T cell receptor associated protein kinase 70)
